Organism: Drosophila melanogaster
Source: Gene Ontology annotations
Aspect: biological process
Evidence codes: IMP mutant phenotype

Genes annotated directly (3):
- foxo (forkhead box, sub-group O): involved in, IMP PMID:17363962
- EcR (Ecdysone receptor): acts upstream of positive effect, IMP PMID:24036278
- Mtmr6 (Myotubularin related protein 6): involved in, IMP PMID:32915229

Further genes annotated to more specific terms (62):
Aduk, AMPKalpha, Atg7, aux, Bruce, Buffy, CanA1, CG12541, CG33143, CG6878, CG8155, Dcp-1, Debcl, ema, fbl, Fkbp39, gig, hid, hpo, Hsp67Bc, ifc, InR, mask, Miga, Mitf,
mTor, mts, nonC, Nprl3, ntc, p53, park, Pdzd8, Pp2A-29B, Pten, Ptpmeg2, Rab21, Rab39, Rab3GAP1, Raf, Ras85D, Rheb, rl, S6k, Sbf, scny, Sesn, sima, Sod1, Sod2,
srp, Sting, Synj, Traf-like, Tsc1, tty, Ubc6, Usp30, wdb, Wdr24, wrd, wts

GO term: regulation of macroautophagy
Any process that modulates the frequency, rate or extent of macroautophagy.
Identifier: GO:0016241
Synonyms: regulation of starvation-induced autophagy
Parent terms: is a regulation of autophagy
Regulates: regulates macroautophagy
Child terms with annotated genes: positive regulation of macroautophagy (46); negative regulation of macroautophagy (15); regulation of autophagosome maturation (7); regulation of mitophagy (13); regulation of lipophagy (6)
